Organism: Homo sapiens
Source: ChEA3 tissue library, brain
Content: genes co-expressed with the factor in samples of this tissue

Co-expressed genes (300):
OR4K11P, CALU, RP11-332E19.1, PRAMEF6, MTND4LP1, OR2W1, TSKS, AC018634.9, TMEM161BP1, RP11-453N3.1, CALD1, RP11-477L16.2, RP11-196D18.2, COL5A2, PRRX1, SERPINA5, ADAM5, FSTL1, SEC24D, USP34, ZFY, LAMB1, DYRK3, RP11-124G5.2, DCBLD2,
COL1A2, SIX4, DAB2, PRR25, FAP, IQGAP1, IFNL3P1, FAM114A1, RP11-474C8.3, PALLD, WWTR1, COL5A1, LPP, TAAR8, DUXAP5, PTPN14, GATA6, OR14C36, VPS35, PPIAP20, GPR135, MARK2P15, HIF1A, SVIL, FNDC3B,
ARHGAP29, CDH11, SPINK8, FBN1, ADAM19, RP11-106E7.1, MXRA5, COL12A1, LAMC1, OR52H2P, ENAH, VCL, CDH6, AP000620.1, FOXC2, ANXA2, FNBP1L, S100A11, GPX8, HMCN1, TM4SF18, COL11A1, EDNRA, ADGRA2, PRRC1,
OLFML3, CSAG4, USP24, ADAMTSL1, TRAM2, SLC38A2, SNAI2, TGFB1I1, KLKB1, TAB2, ELK3, FBN2, TPM1, COPB1, PLOD1, MME, CD164, FLNB, ARMCX2, PLOD2, STRIP1, CRIM1, CAP1, EMILIN1, COL3A1,
CCDC80, DDR2, CRYZ, PPIB, TEAD1, CAPZA1, RPL26P35, FBLIM1, IRS1, COLGALT1, MALT1, RP11-585F1.6, COL26A1, OCIAD2, GUSBP12, AMIGO2, SPARC, CREB3L1, KLF11, RBMS1, ANXA1, PTK7, LAPTM4A, PCOLCE, NID2,
DKK2, BMP2, VMP1, FBLN2, RNF152, COL14A1, SVEP1, TRIM60P14, TBX15, ADAM9, HMGA2, GNG12, ARSJ, ITGB1, CTSG, CPNE8, PROCR, SULT1C4, GLIPR1, UGT1A11P, ZNF805, ARHGAP18, TWIST1, COL1A1, CNN2,
RP11-114F3.2, C1orf56, EPS8, TNS3, SLC39A9, HSPG2, SRPRB, NKX2-6, VCAN, ARID5B, P4HA1, SPINK4, GNAI3, TMEM263, TP53INP1, ATL3, PRELID1P4, SEC31A, P4HA3, XDH, KIRREL1, CCL2, HLTF, TAGLN, S100A10,
P4HA2, LPCAT2, NPR3, GALNT10, SEC23A, SLC23A3, ASB4, CTD-2262B20.1, MEOX2, IL1R1, P3H1, CERS3, PXDN, SHC1, OLFML2A, MYOF, MAMDC2, SEMA3A, CXCL12, LTBP1, COL25A1, NOTCH2, ARSI, CTTN, LIMA1,
MFAP3, MED1, EOGT, ITGB5, CAV2, CD248, SERPINH1, EXOSC10, RP11-257K9.8, RBM47, NYNRIN, YIPF6, EIF4G2, ARHGAP28, DCN, TUT7, FN1, TMEM33, DUSP6, ADAMTS2, PRKCI, RRBP1, OLFML2B, NID1, AC007919.19,
ITGA11, RASSF3, COL6A2, TMEM200A, VAT1, RBMS3, PARVA, PAPPA, CACUL1, ACTA2, PRSS12, ANXA5, ZNF441, STT3A, LAMA4, P3H2, TES, PDGFRB, EHD2, CDC42EP3, CD44, RP1-305G21.1, CDC42, ABC13-48559800H2.2, GCNT1,
MATN2, MYL12A, RP11-463D19.2, FKBP10, RNF217, F2RL1, CCNG1, INHBA, SEC22B, CAMK2D, FKBP9, TXLNA, LOXL1, MYL6, KANK4, CPZ, SLC35F2, CAVIN1, CTNND1, C1QTNF6, KDELR3, MEST, B4GALT1, CLIC4, LOX,
PEAR1, TNMD, PHLDB2, GLIS3, CLMP, PCMTD1, CTNNB1, COL4A5, OSTC, MGAT4C, HSP90B1, TMEM64, PDLIM1, VANGL1, MMP14, TPM4, MORF4L2, SERTAD4, MMP23A, RC3H2, CCDC9B, CFI, CAPN2, RANP5, TRA2A

Transcription factor: BNC2 (basonuclin zinc finger protein 2)
